Organism: Canis lupus familiaris
Source: Gene Ontology annotations
Aspect: biological process
Evidence codes: IEA electronic annotation

Genes annotated directly (1):
- CNTNAP2 (contactin associated protein 2): involved in, IEA

Further genes annotated to more specific terms (16):
CTNNB1 FOXB1 GSK3B HAP1 KCNA1 KIF14 NDNF NKX2-6 NRP2 OGDH PLXNA1 PROX1 SCT SEMA3E SEMA6B UQCRQ

GO term: limbic system development
The progression of the limbic system over time from its initial formation until its mature state. The limbic system is a collection of structures in the brain involved in emotion, motivation and emotional aspects of memory.
Identifier: GO:0021761
Parent terms: is a system development; is a animal gross anatomical part developmental process; part of forebrain development
Child terms with annotated genes: hippocampus development (8); mammillary body development (1); hypothalamus development (9)
